Organism: Homo sapiens
Source: ChEA3 tissue library, lung
Content: genes co-expressed with the factor in samples of this tissue

Co-expressed genes (300):
AP000769.1, SMG1, RAB11FIP1P1, VPS13A, AC004022.8, DNHD1, RP11-470B22.1, MTUS1, NBEA, KANSL1, SMG1P5, USP34, AC018463.4, RP11-367O10.1, SYNE2, RP11-274J7.3, CPLANE1, CTD-2146O16.1, GPR135, SLCO1C1, NBPF22P, LRRC37A2, VPS13C, RNF213, OR13H1,
TAS2R3, BIRC6, LDHAL6B, HERC2P2, DENND11, ABCC2, SF3A3P1, NDUFS5P1, CTD-2571E19.3, AOPEP, CDY5P, CDY9P, SNX18P3, KYNU, OR13K1P, PSMD10P1, NDUFB4P2, SPDYE16, NPIPB9, SMG1P3, HECTD4, ANKRD18A, SREK1, ADAMTS10, ANKRD36,
LGSN, RBM17P2, ARHGEF28, TAS2R19, TAS2R50, GLIS3, VMP1, AC073109.2, BMS1P22, ZNF780B, RALGAPA1P1, AC003989.4, SMAD2, NF1, DMXL2, TYRO3P, SCAND3P1, RPL6P7, LRRC37A4P, TAS2R20, CTD-2010I16.1, AKR1C1, CPEB2, GABRE, BMS1P1,
AKR1C2, OR1AA1P, KCTD9P1, ZNF207, ZNF658B, RP11-619A10.1, RP5-1049G16.4, TBC1D8, ABCC3, TAS2R30, ZNF518A, RP3-406A7.5, ZNF507, ACACA, DIP2C-AS1, PDE8A, DUXAP9, CNTNAP3B, MAPK6P3, TRPM7, MON2, RP11-357E16.1, DDX18P5, SMG1P1, TAS2R63P,
MAMDC4, ALOX12P2, SPATA31G1, ZNF442, ANKRD20A5P, ALDH7A1P1, RPL12P20, RP11-767L7.1, DST, SLCO1B3, SETD5, RPL31P20, HERC2P9, EHBP1, DNM1, ZNF75BP, RP3-407E4.3, MARCKSL1P1, NPIPB4, STAG3L5P, RPL3P6, EIF3FP1, JAKMIP3, RP11-98J23.1, MTND5P19,
ZZEF1, TAS2R18P, DDI1, SNX18P1Y, CNTNAP3P2, RP11-241F15.10, RP11-289A15.1, EID3, PDE8B, CNTNAP3, PIKFYVE, RP11-513D4.1, RP1-154J13.2, TAS2R46, MKLN1, RBM17P3, GEN1, RP11-745H7.1, NR2C2, RP11-343C2.10, PRSS48, AGFG1, BP-21264C1.1, BX004987.1, PPARGC1A,
RP11-188C12.2, GPATCH2L, POGLUT2P1, DMXL1, MZF1, PDE4D, RP11-274B21.1, LHX4, CHD9, UBN2, ANKRD18B, RP11-419L9.1, PFN1P2, ZNF514, NPEPPS, PHKA2, BAZ2B, SFR1P1, ALMS1, PPP1R9A, IGF1R, HERC2, RP11-415D17.1, NUTM2A, PROB1,
RP11-1264N5.1, SLC23A2, POLR2J3, OGT, BPTF, DDX3P1, ATG2B, LRRC37A3, CSPG4P11, STAG3, ZFC3H1, GPR52, KMT2C, MYO18A, CICP14, CLDN20, SNX18P12, FGD6, ZBED6, CHD2, CCNT2, IFNE, RP11-639F1.3, CCDC57, ATM,
SMG1P6, ATAD2B, GJA6P, RP11-1070B7.3, NBPF12, RP11-56B16.2, NANOGP6, SLFNL1, RP11-426K3.1, ST6GAL2, ABCA5, KIAA0319, NANOGP5, BMP2KL, DNAAF9, RP11-241F15.1, YBX1P7, TRPV1, ENOSF1, HEATR5A, AHSA2P, RP11-219A15.1, BMS1P2, AC007000.10, PAPPA,
RBM12B, N4BP2L2, TMEM161B, DMTF1, PCDHA6, ANKHD1, AADACP1, AGGF1P2, RP11-30L15.4, MLLT10, FNIP1, OR11H3P, GOLGB1, RP11-385D13.1, NKTR, GPCPD1, VPS13B, YTHDC2, PLD1, MED28P6, SRRM1P3, MDM4, AC007742.3, ELOCP26, SARM1,
TAS2R31, HERC2P3, SLCO1B1, NCOA3, KANSL1L, MED13L, ZNF782, ARID1B, RP11-56B16.1, PON1, SUPT16HP1, ESR2, PCDHA8, SPDYE5, CFLAR, TXLNGY, CEP290, RP11-829H16.5, THADA, PTPRM, WDR27, MED13, ABI2, UHRF2P1, RP11-631M21.7,
LINC01347, HERC1, WDFY3, MPDZ, NTRK3, ZNF236, GCC2, NBEAL1, OFD1P17, ATOSA, UBR3, ASH1L, RP11-317B17.4, USP53, MC1R, PRDX3P4, TAS2R13, FANCC, BRWD1, MYO1E, NPIPB5, KRT8P4, ZNF280D, DGKD, MAP3K12

Transcription factor: NFAT5 (nuclear factor of activated T cells 5)
